# tetracaine

Organism: Homo sapiens
Source: DrugCentral

Targets (10):
- HTR2A (5-hydroxytryptamine receptor 2A): pKi 6.011; gpcr
- HTR2C (5-hydroxytryptamine receptor 2C): pKi 5.766; gpcr
- MAOA (monoamine oxidase A): pIC50 6.499; enzyme
- SCN1A (sodium voltage-gated channel alpha subunit 1): blocker; mechanism of action; pIC50 5.47; ion channel
- SCN2A (sodium voltage-gated channel alpha subunit 2): blocker; mechanism of action; pIC50 5.96; ion channel
- SCN3A (sodium voltage-gated channel alpha subunit 3): blocker; mechanism of action; pIC50 5.47; ion channel
- SCN5A (sodium voltage-gated channel alpha subunit 5): blocker; mechanism of action; pIC50 6.28; ion channel
- SCN8A (sodium voltage-gated channel alpha subunit 8): pIC50 6.28; ion channel
- SCN9A (sodium voltage-gated channel alpha subunit 9): blocker; mechanism of action; pKi 6.3; ion channel
- SIGMAR1 (sigma receptor chaperone 1): pKi 6.153; membrane receptor
